LCP1
Homo sapiens, miEAA, miRTarBase mature

microRNAs (7):
hsa-miR-1-3p, hsa-miR-30a-5p, hsa-miR-30b-5p, hsa-miR-30c-5p, hsa-miR-30d-5p, hsa-miR-30e-5p, hsa-miR-520a-3p
